Heart-L2-B
Homo sapiens, Enrichr library Azimuth 2023

Set type: marker genes of a cell type
Resource: https://azimuth.hubmapconsortium.org/

Genes (9):
AFF3, BANK1, GNG7, IFNG-AS1, IGHA1, IGHM, MS4A1, MZB1, RALGPS2
